Gene list: mucilage
Species: Homo sapiens
Database: Harmonizome dataset TISSUES Text-mining Tissue Protein Expression Evidence Scores
Description: A gelatinous substance of various plants (as legumes or seaweeds) that contains protein and polysaccharides and is similar to plant gums . (BRENDA Tissue and Enzyme Source Ontology, BTO_0004617)
Set type: tissue
Association: protein-tissue associations from automated text-mining of biomedical literature
Measurement: association by text-mining

Genes (42):
TGDS, WAC, SFMBT1, BSX, ACP4, AGPS, LSM4, KDELR1, SUCLG1, CKAP5, ARAF, GLA, BORA, RBBP9, CHIA, HDAC8, HRK, PIGY, GART, ERCC5, CYP4V2, GALP, DCXR, GUSB, CASK,
MGAM, NDUFA5, MGAT4C, ADK, CALCR, LGALS7, MMP8, LPO, G6PC1, LCT, MEN1, MMD, CBS, CDKN1B, INS, COG2, USP9X
